# MP_ENHANCED_WOUND_HEALING

Organism: Mus musculus
Source: MSigDB 2026.2.Mm, Mammalian Phenotype Ontology

increased ability to self-repair and close wounds

Members (27):
Adam29, Adam9, Cnn2, Coro7, Dact2, Dlc1, Eppk1, Flii, Gjb3, Il10, Il1r1, Itgb3, Jdp2, Nos2, Parp1, Plxnd1, Prkar1a, Rhbdf2, Serpine1, Smad3, Sparc, Tgfbr1, Thbs2, Thbs4, Tnf,
Vcan, Wfdc1

Exact source: MP:0002724
